Gene list: wnk2
Organism: Homo sapiens
Source: Harmonizome dataset GeneRIF Biological Term Annotations
Set type: biological term
Association: gene-biological term associations from literature-supported statements describing functions of genes
Measurement: association by literature curation
WNK lysine deficient protein kinase 2. The protein encoded by this gene is a cytoplasmic serine-threonine kinase that belongs to the protein kinase superfamily. The protein plays an important role in the regulation of electrolyte homeostasis, cell signaling survival, and proliferation. Alternative splicing results in multiple transcript variants. [provided by RefSeq, Sep 2013] (NCBI Entrez Gene Database, 65268)

Genes (6):
- MAP2K1 (mitogen-activated protein kinase kinase 1)
- RAC1 (Rac family small GTPase 1)
- RHOA (ras homolog family member A)
- WNK2 (WNK lysine deficient protein kinase 2)
- MAPK1 (mitogen-activated protein kinase 1)
- WNK1 (WNK lysine deficient protein kinase 1)
